Gene list: mmu-miR-532-5p
Species: Mus musculus
Database: Enrichr library TargetScan microRNA 2017
Set type: predicted targets of a microRNA
Resource: http://www.targetscan.org/

Genes (1678):
Pcdha3, St6gal2, Rab11fip2, Lrrc41, Kdm4c, Gipc1, Cdrt4, Ca5b, Insl6, Bst1, Tmem87b, Rbms3, Tcea1, Iqcj, Foxj2, Ednrb, Fkrp, Vapa, Gpt2, Stxbp5, Edar, Smad1, Bpifc, Trim5, Pbdc1,
Pcdha6, Arl5b, Dlx4, Kcnk10, Ptgfrn, Dcp1a, Insr, Psd3, Fndc9, Coil, Ticam2, SPRR2A, Vipr1, Lamp2, Cntf, C5ORF47, Tmx4, Rdh5, Mecp2, Smap1, Npas4, Ston1, Usp12, Usp2, St6gal1,
Klf12, Pcdhgb7, ZNF398, Usp32, Retreg3, Zzef1, Pcdhga5, Tal1, Tll1, Bach2, Fcgbp, Gtf3c3, Msi1, Ahsg, Ppil6, Shisal1, Vps26a, Ralgps1, Ddhd1, Ntsr1, Rasa3, Unc5d, Ttc14, Cdh23, Opalin,
Dctn4, Usp48, Abl2, Cnga2, Ms4a12, Nrip1, TVP23C-CDRT4, Qpct, Rnf169, Nrxn3, Rpgr, Siah3, Sprr2f, Kncn, Csnk1g3, Kcnk1, Ermn, Ccdc88a, Cask, Gan, Rnaseh2b, Traf6, Exoc7, Psme4, Atp2b2,
Scarf2, Vsir, Crebrf, Zfp740, Mgat3, Als2, Megf10, Ccdc85a, Igfbp5, Maf, Tacr1, Mme, Pds5b, Acot13, Fam216b, C22ORF15, Cpm, Tex2, Trp53i11, Bsn, Pick1, Pbx3, Stc2, Ctc1, Cul3,
Mecom, Gngt2, Fam120c, Ctxn2, Zc3hav1, Lox, Prlr, Sox11, Atp2b1, Mims2, Prkab1, Tmem33, Mip, Golga2, Wnt2, Bax, Fam89b, Nab1, Rassf7, Rbfox2, Bdnf, Hpse, Sik2, Nfatc2ip, Cers3,
Map2, Cdh13, Rhobtb3, Dedd2, Ubac1, Sec14l2, Abi1, Slc30a10, Kl, Prrx1, Idi1, Plek, Adnp2, Flrt3, Tmem203, Pcdhac2, Pik3ap1, Col19a1, Pten, Dcp2, Baz2a, Adarb1, Pigm, Col18a1, Trim14,
Lrp11, Tnrc6b, Tppp, Pcdhgc4, Rab6a, Lamp5, Irf2bp2, Adam22, Hoga1, Ncald, Zfp93, Serbp1, Alg9, Rnf149, Pdk4, Plekha2, Atad3a, Lrrc10, Otx2, Gfra1, Miga1, Atmin, Bcas2, Ptprj, Pcdhgc5,
Map2k4, Sh2d5, Orc2, Ssh2, Pappa, Blcap, Bicdl1, Tnks2, Fgf1, Rab22a, Ndp, Iffo2, Lrp6, Paqr8, Fhip2a, Opa1, Tmem63c, As3mt, Dtx4, Lzts3, Syt14, Serinc3, Ndfip2, Usp30, C7ORF71,
Kras, Cbx5, Nfat5, Runx2, Prkg2, Rere, Gng3, PCDHGB3, Pcdha1, Usp46, Elk4, Amer1, Slc37a3, Slc15a4, Fbxl20, Pdpn, Efr3a, Arhgef33, Slc28a3, Snx16, Prkch, Rad9a, Dlg3, Atp6v1g3, Pdcd4,
Strn, Tada2b, Adgrf2, Yipf6, Dclk1, Myh8, Vsig10, Stx17, Slc1a2, Elavl2, Shmt2, Gata3, Nf1, Fsd1l, Cercam, Ostm1, Pid1, Srgap3, Snx19, Nebl, P2ry10, Pcdh7, Yes1, Il20, Tceanc2,
Cycs, Zfp24, Sfmbt2, Slc7a14, Hcn1, Inpp5e, Arpp19, Gigyf2, Cops2, Mprip, Cibar2, C20ORF202, Dzip1l, Ppp1r3c, CCL16, Atxn1, Nyap2, Pcsk2, Nsl1, Ywhae, Slc35h1, Tmem25, Spin1, Galm, Armc8,
KIF4A, Spire1, Fam168b, Zscan30, Atrx, Rad54l, Susd3, Qtman, Dffb, Pth2r, Fyco1, Rufy3, Pde10a, Rapgef6, Chac1, Pgr, Taf11, Zfp62, Prss35, Gna13, Fam114a2, Naaa, Ypel1, Osbpl1a, Adar, ZNF558, Bbs4,
Cd2ap, ARL17A, Ubash3a, Rbbp7, KIAA0754, Il1r1, Prkcb, Ptpre, Frmd5, Lpgat1, Pcdhga9, Col5a2, Atg10, Slc25a31, Ptchd1, Bloc1s6, Txlnb, Ccdc152, C1ORF216, Prss23, Coro1c, Mcur1, Pdhx, Slc8a1, Luzp1,
Clxn, Rps6ka2, Sntn, Pcdhgb6, Papola, Vstm4, Tshz2, Lin7c, Synj2bp, Ubash3b, C9ORF3, Kif1b, Arhgap31, Masp1, Gtf3c2, Slc24a4, Mmp3, Gen1, C11ORF84, Kcnd2, Slc39a11, Mast4, Alcam, Utp14a, Chst11,
Gpd2, Cmtm4, Gpr155, Foxr2, Prrg4, Klhdc7a, Pum2, Gosr1, Phlda1, Gltpd2, Naa38, Bivm, Tram2, C10ORF10, Pdlim5, L3mbtl4, Ubn2, Prima1, Mospd2, Cdk19, C1ORF68, Slc38a5, Kctd8, Adgrg5, Glra3,
Nipal2, Prune2, Ikzf2, Naaladl2, Pfkfb4, Sh3bgrl, Sv2b, Abca5, Plxna2, Nrip3, Epha4, Esr1, Entrep2, Ccdc88c, Jph1, Adcy1, Ralgapb, Gpr158, Bzw2, Nmt1, Nagk, Nuak1, Ppp1r16b, Capn2, Tmem181a,
Zfp609, Usp8, Utp25, Sema6a, Creb1, NOTCH2NL, Prrg3, Mtr, Macrod2, Pdik1l, Rbm33, Arl6, Adcy3, Entpd7, Ferry3, Paqr3, KIAA1324, Atp8b3, Mro, Gdap1, Angel2, Nrg1, Ppp1r3b, Ccdc6, Mtus1,
Serinc1, Mblac2, Cpne3, Gnal, Kcnab1, Smco3, Frmd8, Ppm1h, Tnfsf10, Pofut1, Itgam, Riox2, Hnf4a, Plekhg2, Rsbn1, Apc, Ccni, SERPINA1, C14ORF37, Palld, Abat, Xrn1, Epb41l5, Kcns1, Cep68,
Nsun5, Slc39a8, Cdk14, Gspt1, Bahcc1, Zc3h12d, Taf5l, Nfib, Daam2, Sarm1, Apbb2, Pi4kb, Timm22, Adipor2, Slc35a4, Fen1, Asph, Ankrd22, Pcdhga2, Med23, Abca12, Plekha8, Ms4a15, DEFB118, Hsf5,
Abcb8, Plxna4, Ppp1r2, Akap8, Tmem119, Ahrr, Drc1, C1galt1c1, Cdk6, Rgs7, Adamtsl3, Ifi30, Cplx2, Tmem217, Iyd, Arsk, Nufip2, Pcdhga4, Trmt61a, Gabbr1, Gipc3, Plekha6, Glul, Treml2, Tmem231,
Zbtb5, Smg1, Ptprr, Kbtbd12, Uso1, Rxra, Ptpa, Pard3, Fgf7, Kifc2, Brwd1, Gne, Dot1l, Gngt1, Ect2l, Cnksr2, Pcdhga7, Gjd3, Zfp704, Pcdhgc3, Anp32e, Nemp2, Rcor1, Clic4, Yaf2,
Elavl1, Nptx2, Xkr5, Pcdhgb2, Zbtb42, Scn4b, Dpyd, Bpgm, Amfr, Hipk2, Slc25a17, Mipol1, TMED7-TICAM2, Htt, Ano3, Anks6, Pter, Egflam, Zcchc14, Crebzf, Neto2, Bdh2, Ndst3, Ccnyl1, C22ORF46,
Frs2, Nek2, Polk, Prkar2b, Ppm1a, Osbpl11, Fxn, Ero1a, Slc14a1, Ilf3, Uggt1, Psma1, Rab6b, Vgll4, Ust, Tnks, Exoc5, Kcnma1, Bach1, Lpp, Eya3, Csrnp3, Cacna2d2, Actc1, Nfatc1,
Cxcl12, St6galnac3, Fgd1, Lrrc4, Pard6g, Mrtfb, Tmem256, Map3k14, Slc30a8, Slc30a7, Traip, Tenm4, Susd6, Mbp, Ppm1e, Xpnpep3, C5ORF64, Irgq, Sox12, Vcpip1, Wdr72, Npy2r, Rtl5, Kcna7, Ssr1,
Piezo2, Samd12, Kank2, Pcdha7, Fam217b, Cep97, Vamp3, Eif4a2, Hbegf, Ankrd28, Sgcd, Cnnm4, Arg2, Pnma8a, Mllt3, Sftpa1, Pcdhga10, Krt85, Papss2, Trim17, Patl2, Fmn1, Mtrex, Tex261, Bahd1,
Nhlrc3, Zfp770, Mpp3, Zmiz1, Kansl3, Mgat4b, Uba5, Lpar4, Pkp1, Nalcn, Fam98b, Smad2, Myoz2, Zmynd11, Mphosph6, Cpeb3, Adgrg2, Cybrd1, Zscan18, Tmem86a, Mdga1, C6ORF120, Prickle2, Med15, Cd93,
C11ORF87, Smarcc1, Tacc1, Hapln1, Reep5, Gda, Snapc3, Rdh13, Csgalnact2, Dcdc2a, Tmem140, Gpx2, Rbm15b, Cldn10, TPD52L3, Pls3, Spry3, Mtpn, Cript, Tfap2b, Pcdhac1, Eda, Eif1ax, Vwa8, Vcp,
Acvr1c, Cyp24a1, Ankrd50, Kdm5a, Sfxn1, Slc11a2, Dipk1a, Adgra2, Fbxl18, Dlgap1, Ywhah, Slc8a3, Erbb4, Klhl15, Chm, Zfp592, Fgfr4, Srd5a3, Fstl5, Rbfa, Pgap6, Ndfip1, Frem2, Ptcd3, ZNF566,
Dcun1d4, Mmp13, Bmpr1a, ZNF780B, Fam169a, Tap1, C1ORF21, Jade3, Prelid2, Snap29, Trim67, Elfn2, Qrich2, Aqp7, Rnasel, Ccnj, Bean1, Pcdha8, Klhl31, Dusp4, Sorcs3, Heg1, Haao, Sumo3, Timm8b,
Aven, Tmem50b, Galnt3, Mtch2, Pigr, Clns1a, Antxr2, Cped1, Eif4g3, Flrt2, Camk2n1, C5ORF51, Hunk, Add1, Plxnc1, Chl1, Kbtbd6, Patj, Rit1, Ptar1, Dcbld2, Macc1, Psd4, Cx3cl1, Muc2,
Agap1, Frmd4b, Atxn7, Mbd4, Mcm9, Ankrd34c, Eif4e3, Hpcal4, Prkar1b, Dnajc6, Zfp710, Cdc42se2, Zc3h12b, Hephl1, Sowaha, Hlf, Ptpro, Hps3, Chrdl1, Amotl2, Clba1, Rab11a, Rab11fip3, Pgp, Ackr3,
Prkce, Sprr2b, Gnb1l, Mlxip, Aplp2, Tgfbr1, Elovl4, Hnrnpa2b1, Klhl29, Dyrk2, Nsd2, Zfp46, Edem1, Acap2, Ajuba, Map9, Bcr, Kcnj13, Ptprt, Papolb, Gjc1, Oxct1, Atp8a1, Sema3e, Naa25,
Pate4, Raver2, Rpe, Smcr8, Atp11c, Kpna4, Slc26a4, Smim8, Ubap2l, Mtpap, Zfp608, Aldh1b1, Foxq1, Rnf19a, Tor3a, Steap4, Zfp329, Gng4, Zranb1, Jmy, Arsj, Atp2c1, Glyatl3, Lrrc8b, Tmem132e,
Pfkfb2, Clcn4, Igf1r, Stk32a, Rbm19, Dmxl1, Senp5, Arf3, Fcrla, Mcu, Prrg1, USP6, Vps13c, Hycc2, Cd46, ST20-MTHFS, Pcdha2, Irak1, Magi2, Zpbp2, Creb3l2, Ube2h, Dbnl, Nmnat2, Ubxn7,
Cdk3, Prpf4b, Bicd2, Pwwp2a, Zfp687, Gab1, Zc3h14, Mkln1, Tnpo3, Fnbp1l, Septin9, Dennd5b, Acp1, Arhgef9, Zfp445, Senp8, Cnp, Gpr107, Rsad2, Hbs1l, Cdkn1a, Tlcd5, Myo5a, Stoml3, Traf3,
Pde8b, Ubap1, Tgfa, Lratd2, Rnf141, Clcn6, Uts2b, Asb4, Arl5a, Oprk1, Grk3, Daw1, Rs1, Csf1, Cdnf, Zfp629, Syt11, Bclaf3, Sybu, Hs3st4, Mindy2, Pkp2, Arhgap6, Shank2, Odc1,
Rab23, Cntn4, Zdhhc16, KIAA0355, Lrrc23, Nucks1, Reep1, Apex2, Rassf5, Cabp4, LINC01565, Mex3a, Calu, Pcdhga6, Cramp1, Nt5e, Dgke, Htr2a, Hcfc2, Sim1, Scai, Tfrc, Limd2, Vopp1, Dennd6a,
Asb7, Stxbp4, Podxl, Sned1, Cpsf4, Sash1, Stx2, Casz1, Kcna6, Clybl, VDAC1P5, Papln, Phc3, Agrn, Pakap, S2bpcox16, Ddx17, Tmtc1, Tfec, Pcdhga3, Tmem47, Cpt1b, Tbl1x, Mitf, Irs1,
Tmf1, Hmg20a, Dhx8, Clvs1, Cilk1, Ttc8, Robo2, Spata6l, Bcap29, Tsc1, Mapre2, Prr5, Klhdc7b, Lcor, Arl6ip5, Map3k11, Letm1, Galnt15, Ppa2, Ccdc170, Clpx, Rnf182, Aida, Dgkb, Vezt,
Adam12, Syne1, Sestd1, Wasf2, Tigd3, Sptb, Pak2, Zfx, Raph1, Szt2, Fgl2, Ift80, Srprb, Pik3c2g, UTP14C, Trim25, Ttll6, Il17rd, Cxcl17, Ctsb, Emcn, Pgf, Greb1, Zdhhc17, Pds5a,
Dctd, Grid1, Slitrk1, Sspn, Rnd2, Slc27a1, Plekhm3, Igdcc3, Ctdspl2, Pkn2, Oas2, Ireb2, Pgm5, Megf11, Sgsm1, Gpm6a, Slc45a3, Thrb, Socs4, Dag1, Nol4, Cd47, Slitrk4, Tmem127, Rlbp1,
Mmrn1, Mcfd2, Nr2c2, Stk38, Cdv3, Yod1, Scn2a, D630045J12Rik, Nt5c1b, Gcm2, Fbxo45, Vps53, Hinfp, Slco3a1, Lmo4, Cldn18, Wdr36, Cacna1c, Fkbp4, Zfyve1, Zfp367, Grin2a, Sucnr1, Alx4, Cul4b,
Camk2g, Srcin1, Myo6, Grpel2, Phf14, Trim66, Rax, Dph6, Gatm, Nipal3, Unc13d, Svip, Cadps, Upf2, Fyttd1, Npr3, Bmf, C6ORF222, Dst, Niban1, Ap3s1, Rab36, Gpr17, Slc18a2, Or51e1,
Lpxn, Ss18l1, Kif3b, CXORF38, Atg2b, Fam98a, Pcdhga11, Kcnc1, Pcmtd1, Ptgir, Klhl30, Tlk1, Shisa6, Mmaa, Bcl2, Rrm2b, Osmr, Chd7, Lifr, Gpsm1, Arid2, Amot, Pram1, Irx4, Sike1,
Tspan2, Tmpo, Trps1, Stk39, Lman1, Axl, Abi2, Slc6a17, Foxi1, Rap1gap, Wdfy1, Rnf144a, Stk17b, Gpr153, Brca1, Ccdc68, Smoc2, Hace1, Atp6v1g1, Alkbh5, Avpr1a, Clec16a, Snap91, Atg12, Clint1,
Znrf3, Tyw5, Slc7a6, Tulp4, Phyh, Nolc1, ZNF189, Rfwd3, Bhlhe41, Ikzf4, Coq10b, Rcc1, Pde11a, Tmem236, Il24, Wfdc1, Fam13c, Peli3, Stxbp5l, Usp14, Timm10b, Sh3bgrl2, Nfkbie, Lrrc59, Nedd1,
Hs3st1, Zcchc7, Ssx2ip, C15ORF56, Dnm3, Gpr108, Rps6ka3, Atp11a, Sub1, F2rl2, Adcy7, Bbs12, Nfasc, Mef2c, Wdr37, Arfip2, Grsf1, Ankrd6, Iqsec3, Sertad2, Ube3c, Ankrd31, Tcf19, Enah, Otulin,
St8sia3, Rbm25, Serpine1, Uqcrb, Ube4a, Fat3, Mib1, Ralgapa2, Ube2ql1, Bag2, Ghsr, Slc26a5, Orc4, Nup50, Mc5r, Klhl26, Mylk4, Rhbdd1, Pdcd2, Rprd2, Pcdha5, Calhm1, Hnrnpa3, Gucd1, Pcdhgb4,
Dcun1d5, Hoxb3, Sft2d3, Lsamp, Fmnl2, Pdxdc1, Mex3c, C8ORF37, Srgap1, Palm3, Purg, ZNF449, Pml, Ccar2, C1ORF115, Slc16a8, Papolg, Pcdhga12, Rorb, Ppbp, Mthfs, ZNF248, Lep, Amotl1, Cd99l2,
Ipcef1, Tmem248, Fgd4, Ythdc2, Iars2, Trim46, KIAA0408, Rimkla, C20ORF194, Ankle2, Pde4d, KIAA1143, Oat, Tent5b, Foxp4, Hgf, Pcdh17, Elovl5, Chst4, Elf3, Xkr6, Pcdha4, Tnfrsf19, Ubqln1, Slc25a46,
Trdmt1, Vcan, Nap1l1, Pafah1b2, Bhlhb9, Glis3, Gabra3, Creb5, Fam13a, Actr1b, Dtna, Onecut2, Cpsf7, Ccdc141, Mylk3, Adra2c, Col5a1, Fzd3, Ptafr, Pcdha9, Ccdc25, Cox16, Atxn3, Atrnl1, Gbf1,
KIAA0040, Jazf1, Pcdh20, Plod2, N4bp1, KIAA1324L, Trmt6, Nkd1, Pigk, Dcun1d2, Lca5, Nhlrc2, Xylb, LINC00598, Sash3, Tspan1, Map4k3, Khnyn, Rhobtb1, Chml, Nphp3, Washc4, Il7, Bnc2, Adamts15,
C8ORF44, Zcchc24, Cxxc4, Bcas1, Krt25, Cd200, Slc5a8, Gli2, Tbx19, Kctd4, Dagla, Fbxl2, Crkl, ZNF831, Kctd6, Adamtsl1, Kmt5b, Trim2, Spag11b, Smc1a, Kctd9, Rabep1, Mettl15, Ranbp3l, Plagl2,
Sbno1, Acbd5, Tafa2, Gng11, Smoc1, Ssh1, Hdlbp, Tmub2, Ppp2r2d, Tead1, Ctsc, P4ha1, Sox13, Topbp1, Syt7, Rptor, Dnaaf19, Zbtb34, Eya2, Pdzd4, Apln, KRTAP20-3, Nxph3, Tll2, Astn1,
Otud7b, Zbed3, Pcdha10, Pak5, Tmem229b, Peg3, Usp31, Zfhx3, Tbx15, Nr0b1, Mical2, Fan1, Sulf1, Pcgf2, Eps8, Rc3h1, Slc9a4, Itln1, Map6d1, Mdfic, Il20ra, Cmpk1, Gnat1, FAM133A, Bcl7a,
Casp2, Cpt1a, SLC9C2, Nanp, Enoph1, Pcgf3, Ripk4, Mgat2, Hectd2, Sh3pxd2a, Reck, Efl1, Slamf8, Fam177a, Spata6, Gk5, Myadm, Slc6a15, Fbxl12, Abcd2, U2surp, Caln1, Naa40, Dok5, Pde6d,
Ahcyl1, Tmem242, Rnmt, Tmprss11b, Golgb1, Ggcx, D5Ertd579e, Sprr2e, Saxo2, Ttn, Tab3, Sgpp2, Tgfb3, Erap1, Pex19, Tmtc2, Dhrs7b, Dmp1, Kdm2a, Sh3tc2, Abl1, Tmem218, Cnrip1, Vcl, Pcsk5,
Syn3, Mvk, Npas3, Kazn, Oxsr1, Acer2, Chchd3, Hsf2, Inpp5f, Cux1, Igf2bp2, Ptgs1, Aff3, Arhgef37, Twist1, Syt12, Tax1bp1, Dnajc3, Vamp1, Kif14, Tprg1, SRSF8, Tbccd1, Chst15, Mpc2,
Ptk6, Scara5, ZNF544, Zdhhc15, Sirt2, Tpm1, Kctd18, Cyyr1, Sema3a, Mlf2, Aass, Uaca, Ube2d2a, Plaa, Klf13, Runx1, Ubqln4, Sec14l5, Zfp536, Tusc2, Kat2b, Gdf11, Slco2a1, Lrp8, Ercc6l,
Pcdh9, Trim33, Cdh6, Pcdhgb1, Rab9b, Fubp3, Synj1, Arhgef12, Trim15, Nin, Syn2, Mtss2, Rtl6, Usp47, Zfp697, Mtcl3, Dgkh, Srrm2, Tdrd9, Camk2d, Gbp7, Pcdha11, Dsg1a, Mmd2, Zfp618,
Adat2, Stam, Ankrd35, Pcdhga8, Xpo4, Celf2, Dhcr24, Purb, Tspan6, Nat8l, Zdhhc20, Ids, Ctsd, Serpinb13, Spopl, Selenop, Gpr26, Cyp19a1, Lsm14a, Cog3, Heatr1, Stx11, Dennd10, Zxdb, TMEM244,
Sntb2, Stard4, PNLIPRP3, Klhl9, Hmgb3, Eeig2, Rerg, Zmpste24, Man2a2, Pcdhgb5, Rbm47, Rnf24, Il36rn, Pcdha12, Tmem120b, Nrap, Gtpbp10, Nsmf, Cog6, Adamts6, Plag1, Ksr1, Cwh43, Kcnj2, Taf1b,
Kcna3, Asb6, Frmpd4, Atp13a3, Sh3bp2, Rab7, Manbal, Usp38, Atp2b3, Klhl3, Dync1li2, Hmgn5, EYS, Gpc4, Vgll3, Zbtb39, Gosr2, Cep44, Cox11, Tada1, Lnpk, Fam199x, Slc10a2, Plxnb2, Cecr2,
Stat1, Wnt5a, Pld1, Mpped2, Vps13a, Dpysl2, Drp2, Ptpn14, Hspa9, Pemt, Ereg, Spata13, Ankrd46, Zscan29, Ric8b, Cerk, Tafa4, Clock, C3ORF70, Gml, Lsm14b, Cacnb4, Ly75, Sez6l, Csn2, Abcb5,
Sema3d, Zyg11b, Tbl1xr1, Ncor1, Asb1, Phip, Pura, Egr3, Thsd7a, Grhl1, Chrna3, Maml1, Cenpu, Snx27, Pcsk1, Enkur, Stx16, Pcdhga1, Wdr33, Chd9, Atp6v0a2, P2ry14, Pgap1, Mpp7, Map1b,
Ppm1f, Mafk, Pdcd6ip, Fam135b, Ubl3, Galk2, Irs2, Isx, Arid5a, Zfp91, Cracr2b, Nsfl1c, Marchf6, Enam, Crls1, Cnot6, Hs2st1, C16ORF52, Nsg2, Chst7, Aff2, Zic4, Cdca7, Apobec4, Rmnd5a
